microRNA: hsa-miR-376c-5p
Species: Homo sapiens
Database: DIANA-TarBase v9

Targets supported by HITS-CLIP (375):
UBE2R2, KRR1, ZBTB10, ATG2B, MC4R, WNT3, GTF3C1, XPNPEP3, DESI2, PTPRT, FAT1, MAP2, ANK2, SLC3A2, L1CAM, BCL6, VPS13A, IGF1R, BACH2, PIK3CB, PFKFB3, NEMF, UPF2, BLTP1, VMP1,
UBE2G1, ODF2, HNRNPLL, PTPN21, TMEM167B, PPP1R3E, TXLNA, ABCC1, PHF10, PCDH17, GABRG2, IPO9, CDYL, MSL2, SLITRK1, ATRN, METAP2, TMEM185B, ENSG00000272772, ENSG00000288520, YTHDF2, C5orf24, ZNF423, RPRD2, MKLN1,
INPP4B, DOP1B, LRP1B, ENSG00000283782, ANKRD17, IPCEF1, ZC3H15, SLC11A2, RC3H1, SS18, SAMD4B, CTBP2, PPP2CA, ANKS1B, ADGRG1, ITGB1BP1, MAPK14, SHROOM2, UBE2J1, NIF3L1, DCAF5, ANPEP, SHMT2, XPR1, DOCK7,
ACTN2, PCNX1, NFE2L1, CYFIP2, ZKSCAN1, TNPO3, HEATR1, KCNMA1, ANKRD52, FMR1, FXR2, PDCD6IP, ZBTB8A, VDAC3, CAMK2D, MTDH, MAGI2, TRRAP, CFL2, ERI3, SOS1, NUFIP2, SLC35F2, HERC1, ZC3H11A,
FAR1, GNB1, CNTN1, ZNF148, PLCB1, MCM6, GON4L, AMFR, YY1AP1, STRN3, KLHL29, ARID5B, VPS37A, TRIP12, SLC27A4, ACO1, CDC42BPB, GPR146, MTREX, ATP6V1B2, PTPRZ1, MEF2C, GPHN, NOMO2, DLG5,
PDE2A, RHOBTB1, MYH9, PTPN13, SRR, PSD2, TEAD1, RNF25, GLCCI1, CABIN1, XRN2, DHX9, OXCT1, IQSEC2, MESD, WDR11, RAB3C, LRRC7, CDS2, CIT, CDK16, BAZ2B, LRP8, FLVCR1, ENSG00000283321,
SCAI, L3MBTL2, CAMK1, LINS1, SCOC, DMXL1, UBE2W, BRD8, CNR1, BMP2K, LARP1, MAD1L1, IGF2R, AGK, EIF2AK3, RYBP, TGM2, ADGRB2, ARHGAP5, ZKSCAN8, DDX42, BMPR2, CYRIA, KBTBD7, HK2,
RICTOR, ITSN2, CLSTN1, SEC24B, TIAM2, SYNM, NSL1, MAP1B, BTBD7, SETBP1, ST8SIA2, ENSG00000286192, XPO7, SCAP, GTPBP10, EFCAB14, SAMD8, SBNO2, STAG1, DIPK1A, HLF, EIF1B, NEO1, VARS1, AFDN,
FOXN3, ADGRL3, GPRASP2, EP300, HIF1A, ASH1L, DNAJC13, CACHD1, MOB3B, SHROOM3, FAM161A, NBEA, RB1CC1, CRYBG3, RAD50, TNRC18, CERS2, ABHD17B, PTPN4, UBA3, PAPSS2, USP7, ENSG00000254553, PDSS1, PELP1,
CCNDBP1, PPP3R1, AAK1, EPB41L3, SLAIN2, TGFBR1, GINM1, ACADSB, RYR2, DUSP22, DYNC1LI2, GALNT17, JAK2, MAPRE2, SUGT1, LRP6, ARMCX2, WIPF1, SDCBP, RAB2A, HIPK2, CHD3, TFIP11, HYCC2, CAMK2G,
ARK2C, NAV2, ELAPOR2, FAT4, RTN1, MAP3K8, CLN8, ARHGAP32, SAR1B, PTPRO, FAF1, OPCML, PTPRJ, NUP133, RANBP9, KIF1A, RPS2, FAM120C, CLCN7, MYO9A, KCNJ8, UBR2, RORA, BRAP, EXOSC3,
KBTBD11-OT1, CPSF6, POU2F1, SVEP1, EIF1, PTPRR, CSNK1G3, OGT, KCNAB2, MAP4K4, AGRN, YIPF3, RMND5A, CEP70, PQBP1, NR1D2, ACTN4, PHF20, KLHL15, NCOA1, DERL2, NRP1, DDX3Y, SLC10A7, LMBRD1,
RNF10, CBX5, NOMO3, FNBP1L, TRIM24, TCERG1, TPR, ABCA5, SH3GLB2, SHISA9, DMXL2, ANKRD12, DYRK1A, MADD, SLC33A1, DCC, PLD5, STUB1, PALM2AKAP2, COX5A, BICD1, STT3B, ENSG00000284952, PIP4K2A, WNK1,
PLEC, TMEM63A, PSMD3, HUWE1, TRAPPC9, CNOT6L, VCP, GTF2B, LRRC4, SGMS1, PNPLA6, NOMO1, CLMN, ABCC8, ZNF618, SENP6, PRDM2, USP24, SSR4, CPLX2, ZBED6, KBTBD2, POLR2B, RHOBTB3, MTMR10,
IRS1, INA, VCPIP1, ADAMTSL1, ADCYAP1R1, RANBP2, ACER2, MBTPS1, AMPH, ARL4C, FRYL, RBMXL1, ULK2, PRRC2C, OSBPL1A, CYLD, ACTR10, ATOSB, HECTD4, DYNC1H1, GABRG1, PMPCB, ANTXR2, DNMT3A, ARHGEF12
